STMN3 (Homo sapiens): relations recorded in curated interaction databases

STMN3 interacts with AIRIM (IntAct/BioGRID) [PMID 32296183]; ANKRD11 (IntAct/BioGRID) [PMID 32296183]; APEX1 (BioGRID) [PMID 28986522]; CALML3 (BioGRID) [PMID 33961781]; CARD9 (IntAct/BioGRID) [PMID 32296183]; CHAC2 (BioGRID) [PMID 33961781]; CLIC3 (IntAct/BioGRID) [PMID 32296183]; CTNNA3 (IntAct) [PMID 32296183]; ENKD1 (IntAct) [PMID 32296183]; EXOC8 (IntAct/BioGRID) [PMID 32296183]; GLP1R (BioGRID) [PMID 23864651]; GPANK1 (IntAct/BioGRID) [PMID 32296183]; HBA1 (BioGRID) [PMID 33961781]; HBA2 (BioGRID) [PMID 33961781]; HGS (IntAct/BioGRID) [PMID 32296183]; IGF2BP3 (BioGRID) [PMID 35031058]; KAT5 (IntAct/BioGRID) [PMID 32296183]; KIFC3 (IntAct/BioGRID) [PMID 32296183]; KRT34 (IntAct/BioGRID) [PMID 32296183]; LTB4R2 (IntAct/BioGRID) [PMID 28298427]; MIPOL1 (IntAct/BioGRID) [PMID 32296183]; MKRN3 (IntAct/BioGRID) [PMID 32296183]; MNS1 (IntAct/BioGRID) [PMID 32296183]; NKX3-1 (BioGRID) [PMID 18816836]; P4HA3 (IntAct/BioGRID) [PMID 32296183].
STMN3 interacts with PKN1 (IntAct) [PMID 32296183]; PLEKHA7 (IntAct/BioGRID) [PMID 32296183]; POLR1C (IntAct/BioGRID) [PMID 32296183]; RHEB (BioGRID) [PMID 33961781]; SMARCD1 (IntAct/BioGRID) [PMID 32296183]; SPCS2 (IntAct/HPRD) [PMID 16169070]; SPMIP9 (BioGRID) [PMID 33961781]; STMN1 (BioGRID) [PMID 33961781]; STMN2 (BioGRID) [PMID 33961781]; TBC1D21 (IntAct/BioGRID) [PMID 32296183]; TMEM140 (BioGRID) [PMID 33961781]; TRIM69 (IntAct/BioGRID) [PMID 32296183]; TRPC5 (BioGRID) [PMID 12858178]; TUBB4B (BioGRID) [PMID 35271311]; TXLNB (IntAct/BioGRID) [PMID 32296183]; UBA7 (BioGRID) [PMID 33961781]; UBQLN1 (BioGRID) [PMID 21852239]; ZER1 (BioGRID) [PMID 33961781]; ZNF76 (IntAct/BioGRID) [PMID 32296183].